Cell type: myo-medullary thymic epithelial cell, thymus
Species: Homo sapiens
Database: Human Reference Atlas ASCT+B tables
Located in: thymus epithelium
Organ: thymus
References: https://doi.org/10.1126/science.aay3224; https://doi.org/10.1038/s41467-021-21346-6; Pearse G. Normal structure, function and histology of the thymus. Toxicol Pathol. 2006;34(5):504-14. doi: 10.1080/01926230600865549. PMID: 17067941.; https://doi.org/10.1080/01926230600865549; https://doi.org/10.3791/50951

Gene markers (10):
- ACTA1 (actin alpha 1, skeletal muscle)
- KLHL41 (kelch like family member 41)
- MYL11 (myosin light chain 11)
- MYOG (myogenin)
- NEB (nebulin)
- NNAT (neuronatin)
- TNNI2 (troponin I2, fast skeletal type)
- TNNT3 (troponin T3, fast skeletal type)
- TPM2 (tropomyosin 2)
- TTN (titin)

Protein markers (3):
- EpCAM(hi)
- CD45-
- CDR2-
